AHCTF1 (AT-hook containing transcription factor 1)
Homo sapiens, TransmiR v3, ChIP-seq

Level 2: binding at a promoter supported by high-throughput data (1):
hsa-mir-4485
